Pathway: Eukaryotic Translation Termination
Species: Rattus norvegicus
Database: Reactome, Enrichment Map gene sets
Identifier: R-RNO-72764.1
Note: members projected from human orthologs

Genes (1):
- Apeh (acylaminoacyl-peptide hydrolase)
